Cell type: Pericyte, Undefined, Undefined
Species: Mus musculus
Database: CellMarker 2.0
Cell Ontology: CL:0000669
Papers: Cross-tissue organization of the fibroblast lineage. Nature 2021 (PMID 33981032)
Tissue: Undefined
Condition: Undefined

Marker genes (1):
- Rgs5 (regulator of G-protein signaling 5): experiment (PMID 33981032)
